decreased PP cell number
Mus musculus, Mouse Genome Informatics, Mammalian Phenotype annotations of single-gene genotypes

reduced number of the polygonal pancreatic polypeptide producing cells in the islets of Langerhans in the pancreas

Identifier: MP:0009186
Synonyms: decreased F cell number; decreased pancreatic polypeptide cell number; decreased pancreatic polypeptide-secreting cell number; reduced F cell number; reduced pancreatic polypeptide cell number; reduced pancreatic polypeptide-secreting cell number
Parent terms: is a abnormal PP cell morphology
Child terms with annotated genes: absent PP cells (1)

Genes whose perturbation gives this phenotype (4):
- Aqp7 (aquaporin 7): Aqp7<tm1Chan>/Aqp7<tm1Chan> PMID:17576812
- Nkx2-2 (NK2 homeobox 2): Nkx2-2<tm1Jlr>/Nkx2-2<tm1Jlr> PMID:9584121
- Sox9 (SRY (sex determining region Y)-box 9): Sox9<tm1.1Gsr>/Sox9<+> PMID:18723011
- Zfp800 (zinc finger protein 800): Zfp800<em1Mgn>/Zfp800<em1Mgn> PMID:33653874

Further genes annotated to more specific terms (1):
- Insm1 (insulinoma-associated 1)
